Double-strand Break Repair (GO:0006302)
Homo sapiens, Enrichr library GO Biological Process 2026

Set type: genes annotated to a Gene Ontology biological process
Resource: http://www.geneontology.org/

Genes (183):
ZMYND8, RPA1, TENT4A, SFPQ, RAD21, DCLRE1A, XRCC2, BRCA2, EYA3, RNF168, UIMC1, POLL, DNA2, RPA4, SWSAP1, MEIOB, ZSWIM7, KAT5, DCLRE1C, ERCC1, PRPF19, REC8, NBN, MCM8, RECQL4,
NSMCE3, RMI2, ZGRF1, DNTT, FBH1, MTA1, NSMCE1, MUS81, CYREN, RMI1, ANKLE1, ATP23, PSMD14, BRIP1, POLQ, HMGB2, EPC1, SLX4, ATR, WRN, HELQ, POLM, ERCC5, FEN1, CSNK2A1,
NSD2, RAD51C, SMC6, WDR48, AP5S1, NUCKS1, UBE2V2, ATM, BLM, NABP2, IFFO1, RAD50, ZFYVE26, UBE2N, SMARCAD1, GEN1, MRE11, SLF1, SLX1A, TDP1, INO80, LIG4, SAMHD1, TOPBP1, RECQL5,
MAD2L2, MBTD1, RPA2, MPND, MCM9, ASTE1, PARP1, SEM1, ERCC4, XRCC5, RAD54B, PIAS4, SWI5, XRCC4, NABP1, CHEK2, UHRF1, RNF169, DTX3L, POLN, SIRT6, PPP4C, NHEJ1, RFWD3, CNOT12,
RAD51AP1, XRCC3, PARP3, POLA1, EME1, KDM2A, SLF2, EID3, HPF1, PARP2, POGZ, KDM4D, EME2, RAD51, DDX1, SETX, SFR1, BRD9, EXD2, HUS1, AP5Z1, TOP3A, CSNK2A2, H2AX, MMS22L,
PPP5C, INIP, EYA1, RAD54L, TP53BP1, RNF138, REV3L, RPA3, HTATSF1, BABAM2, PDS5B, RAD51B, VCP, LMNA, PAXX, BRCC3, HMGB1, DCLRE1B, APLF, ABRAXAS1, SETMAR, MORF4L1, PARP9, PALB2, SMC5,
RAD52, CIB1, RECQL, HELLS, SMARCAL1, BRCA1, RBBP8, XRCC6, PLK1, RAD51D, BABAM1, PNKP, TRIP13, NSMCE4A, PRKDC, CDCA5, TDP2, LIG3, ACTR5, SPIDR, CHD4, RNF8, INTS3, FAN1, ACTR8,
AUNIP, NSMCE2, POLB, CSNK2A3, XRCC1, TONSL, YY1, HUS1B
